# PMC2742312-1479-7364-3-3-221-S3.PDF-8-RPS6KA1 RPS6KA1

Organism: Homo sapiens
Source: Enrichr library Rummagene kinases
Set type: gene sets mined from supplementary tables of open-access papers
Resource: https://rummagene.com/

Genes (15):
NUDC WDTC1 ARID1A WASF2 SMPDL3B PPP1R8 RPA2 NR0B2 GPR3 THEMIS2 ZDHHC18 ATP5IF1 SLC9A1 TENT5B STX12

Study: PMC2742312
